# Psychological Symptom

Organism: Homo sapiens
Source: Harmonizome dataset DisGeNET Gene-Phenotype Associations
Set type: phenotype
Association: gene-phenotype associations curated from genetic association studies
Measurement: genetic association by data aggregation from genome-wide association and other genetic association studies

Genes (31):
HTR2C OXTR APOE SLC6A4 WASF2 TAL1 DNMT1 PAFAH1B1 KRT7 IL6 YWHAE CD69 ASXL1 PACC1 CD5L PTGS1 TSPAN31 SCN1A TET2 LBP NR3C1 NHS SLC6A3 ACE2 SF3B1
CRP SGCA SCLY FMR1 BDNF NANS

Link: https://www.disgenet.org/browser/0/1/0/C0233397
